fructose-2,6-bisphosphate 2-phosphatase activity
Candida tropicalis MYA-3404, Gene Ontology annotations

Catalysis of the reaction: D-fructose 2,6-bisphosphate + H2O = D-fructose-6-phosphate + phosphate.

Identifier: GO:0004331
Parent terms: is a sugar-phosphatase activity
Aspect: molecular function
Evidence codes: IEA electronic annotation

Genes annotated directly (2):
- CTRG_03101 (fructose-2,6-bisphosphatase): enables, IEA
- CTRG_04637 (bifunctional fructose-2,6-bisphosphate 2-phosphatase/6-phosphofructo-2-kinase): enables, IEA
